Organism: Gallus gallus
Source: Gene Ontology annotations
Aspect: molecular function
Evidence codes: IBA biological aspect of ancestor; IEA electronic annotation; ISS sequence or structural similarity

Genes annotated directly (2):
- HENMT1 (HEN methyltransferase 1): enables, IEA; ISS; IBA
- BCDIN3D (BCDIN3 domain containing RNA methyltransferase): enables, IBA; IEA

Genes annotated directly: enables, IEA (9):
ASMT ASMTL CMTR1 CMTR2 COMT COMTD1 COQ3 LOC427595 LRTOMT

Further genes annotated to more specific terms (10):
- PCMT1L
- PCMTD1
- LCMT1 (leucine carboxyl methyltransferase 1)
- MRM2 (mitochondrial rRNA methyltransferase 2)
- CCDC170 (coiled-coil domain containing 170)
- FTSJ3 (FtsJ homolog 3)
- ICMT (isoprenylcysteine carboxyl methyltransferase)
- PCMT1
- MRM3 (mitochondrial rRNA methyltransferase 3)
- MRM1 (mitochondrial rRNA methyltransferase 1)

GO term: O-methyltransferase activity
Catalysis of the transfer of a methyl group to the oxygen atom of an acceptor molecule.
Identifier: GO:0008171
Parent terms: is a methyltransferase activity
Child terms with annotated genes: methyltransferase cap1 activity (1); carboxyl-O-methyltransferase activity (6); catechol O-methyltransferase activity (2); acetylserotonin O-methyltransferase activity (1); 3-demethylubiquinol 3-O-methyltransferase activity (1); RNA 2'-O-methyltransferase activity (6); 3-demethylubiquinone 3-O-methyltransferase activity (1); methyltransferase cap2 activity (1)
